DNAJC15
Homo sapiens, miEAA, NPInter mature

microRNAs (2):
- hsa-miR-138-2-3p
- hsa-miR-26a-2-3p
